Organism: Homo sapiens
Source: Probes & Drugs

Targets (8):
- HIF1A (hypoxia inducible factor 1 subunit alpha): biochemical pActivity 5.1
- HPGD (15-hydroxyprostaglandin dehydrogenase): biochemical pActivity 4.6
- GLA (galactosidase alpha): biochemical pActivity 4.45
- GAA (alpha glucosidase): biochemical pActivity 4.45
- KDM4E (lysine demethylase 4E): biochemical pActivity 6.15
- AMPC: biochemical pActivity 5.6
- IMPA1 (inositol monophosphatase 1): biochemical pActivity 4.95
- ALDH1A1 (aldehyde dehydrogenase 1 family member A1): biochemical pActivity 5.45

Compound: PD227534
